cell-cell signaling involved in cell fate commitment
Arabidopsis thaliana, Gene Ontology annotations

Signaling at long or short range between cells that results in the commitment of a cell to a certain fate.

Identifier: GO:0045168
Synonyms: cell fate commitment, cell-cell signaling; cell fate commitment, cell-cell signalling; cell-cell signaling during in cell fate commitment; cell-cell signaling resulting in cell fate commitment; cell-cell signalling during cell fate commitment; cell-cell signalling resulting in cell fate commitment
Parent terms: is a cell-cell signaling; part of cell fate commitment
Child terms with annotated genes: trichome patterning (5)
Aspect: biological process
Evidence codes: IBA biological aspect of ancestor; IDA direct assay; ISS sequence or structural similarity

Genes annotated directly (2):
- AT5G44585 (uncharacterized protein): involved in, IDA PMID:34535661
- CLV3 (CLAVATA3): involved in, IDA PMID:16603652; IBA

Genes annotated directly: involved in, ISS (30):
AT5G59305, CLE1, CLE10, CLE11, CLE12, CLE13, CLE14, CLE16, CLE17, CLE18, CLE19, CLE20, CLE21, CLE22, CLE25, CLE26, CLE27, CLE3, CLE4, CLE40, CLE41, CLE42, CLE43, CLE44, CLE45,
CLE5, CLE6, CLE7, CLE8, CLE9

Further genes annotated to more specific terms (5):
ATMYC1, ETC2, MYB0, TCL2, ZWI
